Organism: Rattus norvegicus
Source: Rat Genome Database disease ontology annotations
Evidence codes: IEP expression pattern; ISO sequence orthology

Genes annotated directly (2):
- Mag (myelin-associated glycoprotein): IEP PMID:9820787
- Zc3h12a (zinc finger CCCH type containing 12A): disease progression, ISO PMID:26320658

Disease: Acute Experimental Autoimmune Encephalomyelitis
An acute version of EAE, an experimental animal model for central nervous system demyelinating disease, in which focal demyelination is mild.
Identifier: DOID:9006973
Synonyms: acute experimental allergic encephalomyelitis
Parent terms: is a Experimental Autoimmune Encephalomyelitis
